Organism: Xenopus tropicalis
Source: Gene Ontology annotations
Aspect: molecular function
Evidence codes: IBA biological aspect of ancestor; IEA electronic annotation

Genes annotated directly (4):
- larp1 (La ribonucleoprotein domain family member 1): enables, IEA
- larp1b (La ribonucleoprotein domain family member 1B): enables, IEA
- ncbp1 (nuclear cap binding protein subunit 1): enables, IEA; IBA
- ncbp2 (nuclear cap binding protein subunit 2): enables, IEA; IBA

Further genes annotated to more specific terms (10):
- eif4e (eukaryotic translation initiation factor 4E)
- ago2 (argonaute 2, RISC catalytic component)
- eif4e3 (eukaryotic translation initiation factor 4E family member 3)
- eif4e2 (eukaryotic translation initiation factor 4E family member 2)
- eif3d (eukaryotic translation initiation factor 3 subunit D)
- dcps (decapping enzyme, scavenger)
- cyfip1 (cytoplasmic FMR1 interacting protein 1)
- ncbp3 (nuclear cap binding subunit 3)
- eif4e1b (eukaryotic translation initiation factor 4E family member 1B)
- MGC89871

GO term: RNA cap binding
Binding to a 7-methylguanosine (m7G) group or derivative located at the 5' end of an RNA molecule.
Identifier: GO:0000339
Parent terms: is a RNA binding
Child terms with annotated genes: RNA 7-methylguanosine cap binding (10); mRNA cap binding (2)
